Organism: Homo sapiens
Source: ChEA3 tissue library, lung
Content: genes co-expressed with the factor in samples of this tissue

Co-expressed genes (300):
RP11-65E22.2 ZNF44 ZNF602P HMGB1P20 RPS19P3 CTB-47B11.1 RP11-90H3.2 RP11-124L9.2 CHTOP HMGB1P5 RP11-700P18.2 HMGB1P11 CKS1BP3 RP11-172F4.2 HSP90AB2P RPL5P5 CBX3P9 RP11-364B6.2 RPL23P2 PFN1P1 ZNF589 TTF2 GPATCH4 RP11-552F3.12 RPL5P22
RFXAP G2E3 AC104306.1 WBP11P1 RP11-425L10.1 GSTM5 SEPTIN7P7 CIAO3 DFFB HMGN2P46 FBXO40 SLC24A5 UBOX5 TMEM236 CALM2P2 RP4-800G7.2 RP11-330M2.4 AKR1D1 FOXP3 CTC-559E9.6 PTMA RP11-643G16.4 BAIAP3 RP11-603J24.9 CLCN2
SEPTIN7P2 SEC61A2 ZNF253 RPL5P29 FAM86JP DIXDC1 TBC1D3I RP11-444E17.6 B4GALT2 SUSD1 RPL5P4 GPS2 RAB13 SETDB2 SIKE1 LILRA4 ANAPC1P1 HSFY1 LRTM2 RPS4XP5 SNX31 SPATA31C1 SPRYD4 CTD-2026D20.3 IFT22
PI4KAP2 YLPM1 CENPW MORN3 AC016549.1 ARSA NOC3L TRPV3 COX20 RPL17P50 MYL6B OR7E12P GINS3 SNRPFP1 NPM1P27 EEF1A1P13 UBR7 PRDM14 TMEM53 CHRNB1 WDR13 RECQL ASB16 GABPB2 HMGN1P10
ATF4P3 MPP4 RPL7P11 ZNF396 TCEAL6 NCLN RAET1E ZNF714 HYKK GPR83 CNTD1 TMC2 HNRNPA3P6 ANKRD7 GSPT1 SNIP1 CTD-2554C21.2 NRF1 PPIAP29 HOXC6 EEF1DP5 LAMB4 SMIM10L1 RNF8 SKINT1L
MITD1 SNX22 FBXW12 SMYD4 NUDT9 CYGB RP11-288H12.3 DLX3 ATRNL1 METTL2B ITGB1BP1 CTSLP2 PRKAR2A SYNPO2L FAM197Y3 SOCS5 VPS8 RAD9B ATP6AP1L LINS1 PI4KAP1 ZNF134 MYOCD NMT2 DHX35
CIBAR1P2 ZNF141 CRYZL1 RPL21P135 PHOX2A IFT122 FAM197Y7 ZNF568 YBX1P1 UBAP1L CASP14 ABCA11P DNAJC25 RBMXL1 APCDD1L PDCD7 TXNL4A TYW3 RAB3GAP2 SRGAP3 HOMEZ ZNF7 ZNF428 RPS7P11 NFATC4
FAR2P3 SNX15 SDHAF4 VENTXP4 SLC13A4 AC073065.3 YBX1P10 TMEM156 RDH13 CEP70 ZNF571 ZNF620 PDE11A COQ6 SUGT1 PRORSD1P ZNF614 COX19 CALR FAM204A C12orf60 AFG2A PIK3CD CCDC174 ZNF726
NFATC3 ARL17B DDX59 TMEM169 IFT38 TAMM41 FRA10AC1 WDR97 CCDC66 HS3ST3A1 KCTD10 GFOD2 RP11-346I3.2 H2BC6 MXD3 DDT PMS2CL ZNF799 BLOC1S5 RNF121 PSMC5 KBTBD6 GTF2IP12 SENP1 MOCS1
ARMC10 CNTLN FRRS1L DARS1 ZBTB24 MTND4P24 ZNF875 COPS7B ISLR2 PIPSL NFXL1 ZNF788P SMIM8 PDE6A AACS CENPE RNF41 PRDM5 TOMM40 SPAAR DBF4B ZFP42 MTAP ZNF225 CFAP54
HOXA3 CCDC157 ATP5IF1 BCKDHB SLC2A11 ZSCAN9 MICU2 TCF7L2 FGFR1OP2 ZNF808 TPCN2 ZNF555 YY2 RPP21 HECTD2 ZC3H12B SUPT3H MRI1 PRDM15 CCDC27 RAD51C DRAXIN YWHAQP5 TMEM191C MMAA
TRMT10C HAUS2 TTC17 ANP32B SLC26A8 ZSCAN5A SULT2A1 MSANTD4 CCNB3P1 FBXO36 RNF25 CYP20A1 PIK3C3 EXOSC6 MRPL30 COX18 RAB4B AL354822.1 CEP97 ZKSCAN3 XRCC2 C16orf95 EMC3-AS1 FAM221A MED30

Transcription factor: ZNF649 (zinc finger protein 649)
